GO0001666 response to hypoxia
Rattus norvegicus, miEAA, miRWalk GO mature

microRNAs (32):
rno-let-7a-5p rno-let-7d-5p rno-let-7e rno-let-7e-5p rno-miR-1-3p rno-miR-122-5p rno-miR-124-3p rno-miR-125a-5p rno-miR-132-3p rno-miR-134-5p rno-miR-145-5p rno-miR-146a-5p rno-miR-150-5p rno-miR-15b-5p rno-miR-16-5p rno-miR-215 rno-miR-221-3p rno-miR-222-3p rno-miR-23b-3p rno-miR-25-3p rno-miR-27a-3p rno-miR-290 rno-miR-292-5p rno-miR-29a-3p rno-miR-29b-3p
rno-miR-338-3p rno-miR-342-3p rno-miR-376b-5p rno-miR-494-3p rno-miR-664-3p rno-miR-92b-3p rno-miR-9a-5p
